# Goblet cell, Esophagus, Esophageal Cancer

Organism: Homo sapiens
Source: CellMarker 2.0
Tissue: Esophagus
Condition: Esophageal Cancer

Marker genes (5):
- MUC2 (mucin 2, oligomeric mucus/gel-forming): experiment (PMID 34416429)
- TFF3 (trefoil factor 3): experiment (PMID 34416429)
- MUC5AC (mucin 5AC, oligomeric mucus/gel-forming): experiment (PMID 34416429)
- TFF2 (trefoil factor 2): experiment (PMID 34416429)
- TFF1 (trefoil factor 1): experiment (PMID 34416429)

Cell Ontology: CL:0000160
Papers: UBCH5 Family Members Differentially Impact Stabilization of Mutant p53 via RNF128 Iso1 During Barrett's Progression to Esophageal Adenocarcinoma. Cellular and molecular gastroenterology and hepatology 2021 (PMID 34416429)
